prednisone pharmacodynamics pathway
Rattus norvegicus, Rat Genome Database Pathway Ontology annotations

The pathway of prednisone-target interaction and of the biochemical or physiological responses to drug. The drug is particularly effective as an immunosuppressant. Genetic variations can cause differences in the response of the organism to the drug.

Identifier: PW:0001864
Parent terms: is a prednisone drug pathway
Evidence codes: ISO sequence orthology

Genes annotated directly (1):
- Cyp3a2 (cytochrome P450, family 3, subfamily a, polypeptide 2): ISO from SMPDB
